Organism: Macaca mulatta
Source: Gene Ontology annotations
Aspect: molecular function
Evidence codes: IEA electronic annotation

Genes annotated directly: enables, IEA (8):
AIP, NCOA2, TAF4, TBP, BMAL1, TAF6, ARNT, ARNT2

GO term: aryl hydrocarbon receptor binding
Binding to an aryl hydrocarbon receptor.
Identifier: GO:0017162
Parent terms: is a signaling receptor binding; is a RNA polymerase II-specific DNA-binding transcription factor binding
